Bufalin
Homo sapiens, miEAA, SM2miR mature

microRNAs (2):
hsa-miR-181a-5p, hsa-miR-497-5p
